Organism: Homo sapiens
Source: Harmonizome dataset DGIdb Drug Targets 2026
Set type: drug
Association: protein-drug associations by data aggregation and curation
Measurement: association by data aggregation

Genes (16):
- S100B (S100 calcium binding protein B)
- TSHB (thyroid stimulating hormone subunit beta)
- BCHE (butyrylcholinesterase)
- NOX1 (NADPH oxidase 1)
- PRL (prolactin)
- ALOX12 (arachidonate 12-lipoxygenase, 12S type)
- ABCB1 (ATP binding cassette subfamily B member 1)
- ALOX15B (arachidonate 15-lipoxygenase type B)
- RACGAP1 (Rac GTPase activating protein 1)
- GAA (alpha glucosidase)
- ALOX15 (arachidonate 15-lipoxygenase)
- PPARG (peroxisome proliferator activated receptor gamma)
- BAZ2B (bromodomain adjacent to zinc finger domain 2B)
- MAPT (microtubule associated protein tau)
- NFE2L2 (NFE2 like bZIP transcription factor 2)
- EHMT2 (euchromatic histone lysine methyltransferase 2)

Gene set: PHENOTHIAZINE
Link: https://dgidb.org/results?searchType=drug&searchTerms=PHENOTHIAZINE
